Organism: Danio rerio
Source: Gene Ontology annotations
Aspect: molecular function
Evidence codes: EXP inferred from experiment; IEA electronic annotation; ISS sequence or structural similarity

Genes annotated directly (1):
- ldhd: enables, EXP PMID:30931947; ISS; IEA

GO term: D-lactate dehydrogenase (FAD) activity
Catalysis of the reaction: (R)-lactate + FAD + H+ = FADH2 + pyruvate.
Identifier: GO:0140170
Parent terms: is a D-lactate dehydrogenase activity
